GO term: dynein heavy chain binding
Species: Aspergillus nidulans FGSC A4
Database: Gene Ontology annotations
Description: Binding to a heavy chain of the dynein complex.
Identifier: GO:0045504
Parent terms: is a protein binding
Aspect: molecular function
Evidence codes: IBA biological aspect of ancestor

Genes annotated directly (2):
- nudI (protein nudI): enables, IBA
- ANIA_04664 (protein nudN): enables, IBA
